# centronuclear myopathy

Organism: Xenopus laevis
Source: Alliance of Genome Resources disease annotations
Evidence codes: IEA electronic annotation

A congenital structural myopathy characterized by abnormally located nuclei in skeletal muscle cells. The nuclei are located in the center of the cell, instead of their normal location at the periphery.

Associated genes (2):
- dnm2.L (dynamin 2 L homeolog): implicated via orthology, IEA based on DNM2 (Hsa)
- dnm2.S (dynamin 2 S homeolog): implicated via orthology, IEA based on DNM2 (Hsa)

Further genes annotated to more specific terms (10):
bin1.L bin1.S ccdc78.S map3k20.L map3k20.S mtm1.L mtm1.S mtmr14.S speg.L speg.S

Identifier: DOID:14717
Synonyms: centronuclear myopathies; MTM1; myotubular myopathies; myotubular myopathy; myotubular myopathy 1
Parent terms: is a congenital structural myopathy
Child terms with annotated genes: autosomal recessive centronuclear myopathy (6); autosomal dominant centronuclear myopathy (4); centronuclear myopathy X-linked (2)
